# L-isoleucine import across plasma membrane

Organism: Pseudomonas aeruginosa PAO1
Source: Gene Ontology annotations
Aspect: biological process
Evidence codes: IBA biological aspect of ancestor; IMP mutant phenotype

The directed movement of L-isoleucine from outside of a cell, across the plasma membrane and into the cytosol.

Genes annotated directly (5):
- braC (branched-chain amino acid ABC transporter substrate-binding protein BraC): involved in, IMP PMID:18833300
- braF (ABC transporter ATP-binding protein): involved in, IMP PMID:18833300; IBA
- PA4912 (branched-chain amino acid ABC transporter): involved in, IBA
- PA4910 (ABC transporter ATP-binding protein): involved in, IBA
- braD (branched-chain amino acid ABC transporter permease BraD): involved in, IMP PMID:18833300; IBA

Identifier: GO:1903806
Synonyms: L-isoleucine import into cell
Parent terms: is a amino acid import across plasma membrane; is a L-alpha-amino acid transmembrane transport; is a isoleucine transmembrane transport
